Gene set: PC(20:4(5Z,8Z,11Z,14Z)/22:5(7Z,10Z,13Z,16Z,19Z))
Species: Homo sapiens
Database: Harmonizome dataset HMDB Metabolites of Enzymes
Link: http://www.hmdb.ca/metabolites/HMDB08451
Set type: metabolite
Association: protein-metabolite associations by manual literature curation
Measurement: association by literature curation

Genes (77):
ATP11B, CLC, PLA2G12B, PLA2G12A, PLSCR4, PLA2G5, PLSCR1, PLA2G2D, ATP8B4, PLA2G4C, PNPLA6, PLD4, LPCAT3, APOA5, PLD1, MOGAT2, PLA2G10, PLA2G2C, PITPNM2, PLA2G4D, PCYT1A, PLA2G4A, PLD2, CHKA, PLCD3,
PLA2G3, LPCAT1, CHPT1, ATP10D, SCGB1A1, LYPLA1, PLA2G15, LCAT, ARFGAP1, PLSCR3, PLA2G4B, PITPNA, ATP9A, ATP8A2, PLSCR2, ATP10B, PTDSS1, ATP10A, LPCAT2, PLD6, PCTP, SGMS1, ATP8B3, PLB1, PITPNM3,
ATP8B2, PCYT1B, ATP11A, ATP8A1, PLA2G4F, PLA2G2E, LYPLA2, PLA2G1B, PEBP1, PLA2G2F, PEMT, CEPT1, PITPNB, PEBP4, BDH1, PLD3, PLA2G2A, PLA2G6, ATP11C, PLSCR5, PITPNM1, LRAT, SGMS2, ATP8B1, ABCB4,
PLA2G4E, PLTP
